Gene list: TG(20:4(5Z,8Z,11Z,14Z)/20:1(11Z)/22:5(7Z,10Z,13Z,16Z,19Z))
Species: Homo sapiens
Database: Harmonizome dataset HMDB Metabolites of Enzymes
Link: http://www.hmdb.ca/metabolites/HMDB54141
Set type: metabolite
Association: protein-metabolite associations by manual literature curation
Measurement: association by literature curation

Genes (34):
MOGAT1, LIPC, MTTP, CETP, LIPA, APOA5, SLC27A1, PNPLA3, CPT1A, APOA4, APOE, MOGAT2, PNPLA4, LIPF, LIPG, P4HB, APOC3, APOB, MOGAT3, MGLL, LIPE, PNLIPRP2, PNLIP, CEL, DGAT2,
CES1, PLB1, LPL, APOA1, CPT2, CD36, CPT1B, PNLIPRP1, DGAT1
